Organism: Homo sapiens
Source: Probes & Drugs

Targets (21):
- ADRA1A (adrenoceptor alpha 1A): cellular pActivity 5.02
- MAPK1 (mitogen-activated protein kinase 1): biochemical pActivity 5.15
- DRD1 (dopamine receptor D1): biochemical pActivity 5.07
- CYP3A4 (cytochrome P450 family 3 subfamily A member 4): biochemical pActivity 5.3
- KCNH2 (potassium voltage-gated channel subfamily H member 2): biochemical pActivity 4.89
- TSHR (thyroid stimulating hormone receptor): biochemical pActivity 4.9
- PDE3A (phosphodiesterase 3A): biochemical pActivity 5.43
- LMNA (lamin A/C): biochemical pActivity 8.7
- DRD3 (dopamine receptor D3): biochemical pActivity 4.59
- MEN1 (menin 1): biochemical pActivity 5.55
- KMT2A (lysine methyltransferase 2A): biochemical pActivity 5.55
- ADORA3 (adenosine A3 receptor): biochemical pActivity 5.51
- LEF: biochemical pActivity 5.3
- TBXA2R (thromboxane A2 receptor): cellular pActivity 4.85
- PDE4A (phosphodiesterase 4A): biochemical pActivity 6.33
- ADRA2A (adrenoceptor alpha 2A): biochemical pActivity 4.68
- CHRM1 (cholinergic receptor muscarinic 1): cellular pActivity 5.78
- CYP1A2 (cytochrome P450 family 1 subfamily A member 2): biochemical pActivity 5.0
- PDE4D (phosphodiesterase 4D): biochemical pActivity 6.39
- RORC (RAR related orphan receptor C): biochemical pActivity 4.8
- CYP2C9 (cytochrome P450 family 2 subfamily C member 9): biochemical pActivity 5.4

Compound: ETHAVERINE
